# ubiquinone binding

Organism: Caenorhabditis elegans
Source: Gene Ontology annotations
Aspect: molecular function
Evidence codes: IBA biological aspect of ancestor; IEA electronic annotation; ISS sequence or structural similarity

Binding to ubiquinone, a quinone derivative with a tail of isoprene units.

Genes annotated directly (4):
- sdhd-1 (Putative succinate dehydrogenase): enables, ISS; IBA
- ND4 (NADH dehydrogenase subunit 4): enables, IBA
- sdhb-1 (Succinate dehydrogenase): enables, ISS
- R144.13 (Coenzyme Q-binding protein COQ10 START domain-containing protein): enables, IEA

Identifier: GO:0048039
Synonyms: coenzyme Q binding
Parent terms: is a quinone binding
